# determination of adult lifespan (GO:0008340)

Organism: Drosophila melanogaster
Source: FlyEnrichr library GO Biological Process GeneRIF Predicted zscore
Set type: genes predicted for the term from their co-expression with genes already linked to it

Genes (48):
ALiX, Arp1, Arp10, Cog7, crq, Dark, Dredd, EndoGI, Exo84, gammaCOP, gbb, GNBP3, Gtpx, gzl, Hem, Idgf1, Ilp6, IP3K1, l(2)gd1, mTerf3, mtm, Myo31DF, PGRP-LA, PGRP-LC, PGRP-LF,
PGRP-SD, Pi3K59F, PolG2, PPO1, PPO2, puc, pyd3, Rab5, Rab7, Rel, scb, Sec5, SelG, shrb, Spn42Da, Sr-CI, stck, Syb, TM9SF2, tsl, Uvrag, Vps2, Xbp1
